GO term: neural tube closure
Species: Xenopus laevis
Database: Gene Ontology annotations
Description: The last step in the formation of the neural tube, where the paired neural folds are brought together and fuse at the dorsal midline.
Identifier: GO:0001843
Parent terms: is a tube closure; part of primary neural tube formation
Aspect: biological process
Evidence codes: IEA electronic annotation; IMP mutant phenotype; ISS sequence or structural similarity

Genes annotated directly (13):
- adam11.L (ADAM metallopeptidase domain 11 L homeolog): acts upstream of or within, IMP PMID:37766964
- clk1.L (CDC like kinase 1 L homeolog): acts upstream of or within positive effect, IMP PMID:33230114
- dvl2.L (dishevelled segment polarity protein 2 L homeolog): acts upstream of or within, IMP PMID:12421719
- gipc1.L (GIPC PDZ domain containing family member 1 L homeolog): acts upstream of or within positive effect, IMP PMID:33500317
- lrp2.L (LDL receptor related protein 2 L homeolog): acts upstream of or within positive effect, IMP PMID:33500317
- nckap1.L (NCK-associated protein 1 L homeolog): acts upstream of or within, IMP PMID:26434722
- otx2.S (orthodenticle homeobox 2 S homeolog): acts upstream of or within, IMP PMID:16169711
- phactr4.L (phosphatase and actin regulator 4 L homeolog): acts upstream of or within, ISS; IEA
- phactr4.S (phosphatase and actin regulator 4 S homeolog): acts upstream of or within, ISS; IEA
- rfx2.S (regulatory factor X2 S homeolog): acts upstream of or within, IMP PMID:22227339
- sdc4.L (syndecan 4 L homeolog): acts upstream of or within, IMP PMID:17041718
- sdc4.S (syndecan 4 S homeolog): acts upstream of or within, IMP PMID:17041718
- vangl2.L (VANGL planar cell polarity protein 2 L homeolog): acts upstream of or within, IMP PMID:12421719
